Organism: Pseudomonas aeruginosa PAO1
Source: Gene Ontology annotations
Aspect: biological process
Further genes annotated only to more specific terms: 503
Evidence codes: IEA electronic annotation; IMP mutant phenotype

Genes annotated directly (3):
- orn (oligoribonuclease): involved in, IEA
- pepA (leucyl aminopeptidase): involved in, IMP PMID:9864319
- rnr (exoribonuclease R): involved in, IEA

GO term: RNA metabolic process
The cellular chemical reactions and pathways involving RNA, ribonucleic acid, one of the two main type of nucleic acid, consisting of a long, unbranched macromolecule formed from ribonucleotides joined in 3',5'-phosphodiester linkage.
Identifier: GO:0016070
Synonyms: RNA metabolism
Parent terms: is a nucleic acid metabolic process
Child terms with annotated genes: tRNA metabolic process (94); RNA catabolic process (14); RNA modification (82); mRNA metabolic process (8); rRNA metabolic process (41); RNA biosynthetic process (462); RNA repair (1); RNA decapping (2)
